Organism: Homo sapiens
Source: Harmonizome dataset NURSA Protein Complexes
Set type: protein complex
Association: protein-protein complex associations by identification of protein in complex recovered using IP-MS
Measurement: protein complex by immuno-precipitation followed by mass spectrometry

Genes (39):
DCD, CPD, ACTG2, CCT2, DENND4B, HSPA1L, ATE1, TUBA3E, AGRN, FLACC1, HSP90AB1, THEMIS, EEF1A2, HSPA8, EEF1G, FBXO30, JARID2, TUBB2A, PPIP5K2, HDAC2, TUBB, TRAF6, DARS1, SYNE1, HSPA1B,
HSPA5, HSPB1, RUVBL1, TJAP1, RARS1, VIM, HSPA2, TUBB4B, IARS1, EEF1A1, UBE3A, HSPA6, TUBB6, NVL

Set: BL863 (ST14)
